Curated Gene Ontology annotations of one organism
Evidence codes: ISS sequence or structural similarity

cytoplasm (cellular component, GO:0005737)
- hsp70 (Heat shock cognate 71 kDa protein): located in, ISS (part of liver)

nucleus (cellular component, GO:0005634)
- hsp70: located in, ISS (part of liver)

Organism: Coreius guichenoti
